Phenotype: chemical compound accumulation: increased (dTMP)
Species: Saccharomyces cerevisiae S288C
Database: Saccharomyces Genome Database phenotype annotations
Parent terms: is a chemical compound accumulation: increased

Genes whose perturbation gives this phenotype (3):
- PHO2 (Pho2p): null, classical genetics PMID:6293915
- PHO4 (phosphate-sensing transcription factor PHO4): null, classical genetics PMID:6293915
- PHO80 (Pho80p): reduction of function, classical genetics PMID:6293915; reduction of function, heterozygous diploid PMID:6293915; reduction of function, homozygous diploid PMID:6293915; 1 more
